Organism: Homo sapiens
Source: Harmonizome dataset DISEASES Text-mining Gene-Disease Association Evidence Scores 2025
Set type: disease
Association: gene-disease associations from automated text-mining of biomedical literature
Measurement: association by text-mining

Genes (173):
PRTN3, MPO, PMP22, CRP, MAG, CKM, CKMT2, CKMT1B, CKB, TAC1, TNF, NGF, TRPV1, SH3TC2, SSB, ALB, TRIM21, IL6, IL5, IL1B, GAL, RNMT, ACE, CD4, NFASC,
ADA2, FIP1L1, TTR, NF2, PIK3C2A, IFNA1, CNTNAP1, F2, IFNA17, IFNA7, IFNA16, IFNA8, IFNA21, IFNA10, IFNA6, IFNA14, IFNA5, IFNA13, IFNA4, INS, CD8A, SCN10A, GJB1, F3, SCN9A,
MYOM2, HLA-DRB1, IFNA2, GPT, MBP, IL10, APOH, SEPTIN9, GDAP1, PNMA2, IFNG, DPYSL5, CNTNAP2, RNASE3, UCHL1, NEFL, PDYN, TRPA1, IL1A, CNTN1, IL4, CCL26, PRUNE1, ERICH6, TNFSF13B,
CD68, IL17A, BDNF, LGI1, GALR1, MB, MPZL1, CACNA1H, MUSK, ACE2, CTLA4, SNRNP70, C3, FOS, MOG, SGPL1, CCL2, RNASE2, TPO, P2RX3, TACR1, DCAF8L2, OPRM1, IL2, OR5H15,
IL13, AOC2, AMPH, AKR1B1, ATF3, OPRPN, B2M, P2RX4, CXCL8, NF1, GDNF, LITAF, TLR4, KNG1, EIPR1, RO60, PDGFRA, TGFB1, LCORL, TGM6, IL5RA, GALR2, SCN11A, CACNA1I, CXCL13,
TSPO, OR2G3, NTF3, SPTLC2, AAAS, GALR3, GAD2, GLDN, GPT2, ARHGEF10, PTGS2, BIN1, EGR2, TOR1A, POMC, SORD, GRIN2B, FOXP3, JUN, ATP12A, ATP4A, CTU2, NPPB, NCMAP, S100B,
CD19, IFNB1, AIF1, IL18, TRPM8, COPE, GAP43, NEFH, PRX, OR8K5, SCIN, ACR, OR6M1, CXCL10, OR2L2, TG, SCN3A, CD274, CACNA1G, TGM2, GFAP, LRRTM3, SERPINC1

Gene set: Mononeuropathy
